Gene set: negative regulation of juvenile hormone biosynthetic process (GO:0045968)
Species: Drosophila melanogaster
Database: FlyEnrichr library GO Biological Process GeneRIF Predicted zscore
Set type: genes predicted for the term from their co-expression with genes already linked to it

Genes (64):
- S (Star)
- stwl (stonewall)
- Gug (Grunge)
- jing (jing)
- pbl (pebble)
- CoRest (CoRest)
- zld (zelda)
- Sfmbt (Scm-related gene containing four mbt domains)
- Jarid2 (Jumonji, AT rich interactive domain 2)
- east (enhanced adult sensory threshold)
- Mgtor (Megator)
- Chro (Chromator)
- PDZ-GEF (PDZ domain-containing guanine nucleotide exchange factor)
- skd (skuld)
- wde (windei)
- E(bx) (Enhancer of bithorax)
- pzg (putzig)
- elg1 (enhanced level of genomic instability 1)
- Ino80 (INO80 complex subunit)
- mu2 (mutator 2)
- Acf (ATP-dependent chromatin assembly factor large subunit)
- fs(1)h (female sterile (1) homeotic)
- hop (hopscotch)
- Nup358 (Nucleoporin 358kD)
- Girdin (girdin)
- CtBP (C-terminal Binding Protein)
- Delta (delta)
- da (daughterless)
- msl-1 (male-specific lethal 1)
- ADD1 (ADD domain-containing protein 1)
- mbt (mushroom bodies tiny)
- Art4 (Arginine methyltransferase 4)
- lola (longitudinals lacking)
- Spt6 (Spt6)
- Mi-2 (Mi-2)
- asp (abnormal spindle)
- jumu (jumeau)
- mnb (minibrain)
- polybromo (polybromo)
- mus101 (mutagen-sensitive 101)
- hang (hangover)
- CycE (Cyclin E)
- Set8 (SET domain containing 8)
- Nup153 (Nucleoporin 153kD)
- Blm (Bloom syndrome helicase)
- Cp190 (Centrosomal protein 190kD)
- kis (kismet)
- Tlk (Tousled-like kinase)
- H (Hairless)
- Ptp69D (Protein tyrosine phosphatase 69D)
- Fs(2)Ket (Female sterile (2) Ketel)
- Top2 (Topoisomerase 2)
- chif (chiffon)
- dx (deltex)
- Polr2A (RNA polymerase II subunit A)
- N (Notch)
- Cenp-C (Centromeric protein-C)
- nej (nejire)
- chm (chameau)
- Kdm5 (Lysine demethylase 5)
- nito (spenito)
- Pcl (Polycomblike)
- Utx (Utx histone demethylase)
- Top1 (Topoisomerase 1)
